# zinc ion sequestering activity

Organism: Schizosaccharomyces pombe
Source: Gene Ontology annotations
Aspect: molecular function
Evidence codes: EXP inferred from experiment

Binding to a zinc ion to prevent it from interacting with other partners or to inhibit its localization to the area of the cell or complex where it is active.

Genes annotated directly (1):
- zym1 (metallothionein Zym1): enables, EXP (part of detoxification of zinc ion) PMID:12050156

Identifier: GO:0140486
Parent terms: is a metal ion sequestering activity
